GO term: regulation of stress-activated MAPK cascade
Species: Mus musculus
Database: Gene Ontology annotations
Description: Any process that modulates the frequency, rate or extent of signal transduction mediated by the stress-activated MAPK cascade.
Identifier: GO:0032872
Synonyms: regulation of p38 MAPK signaling; regulation of p38 MAPK signalling; regulation of stress-activated MAPK signaling pathway; regulation of stress-activated MAPK signalling pathway; regulation of stress-activated MAPKKK cascade; regulation of stress-activated MAPKKK signaling pathway
Parent terms: is a regulation of MAPK cascade; is a regulation of stress-activated protein kinase signaling cascade
Regulates: regulates stress-activated MAPK cascade
Child terms with annotated genes: negative regulation of stress-activated MAPK cascade (7); positive regulation of stress-activated MAPK cascade (25)
Aspect: biological process
Evidence codes: IBA biological aspect of ancestor; IDA direct assay; IEA electronic annotation; IMP mutant phenotype; ISO sequence orthology; TAS traceable author statement

Genes annotated directly (8):
- Map2k2 (mitogen-activated protein kinase kinase 2): involved in, TAS PMID:19565474; IEA
- Gstp1 (glutathione S-transferase, pi 1): involved in, IDA PMID:10945608
- Prdx1 (peroxiredoxin 1): acts upstream of or within, IMP PMID:16880205
- Fas (Fas cell surface death receptor): involved in, IBA; ISO
- Map2k1 (mitogen-activated protein kinase kinase 1): involved in, TAS PMID:19565474; IEA
- Mapk1 (mitogen-activated protein kinase 1): involved in, TAS PMID:19565474; IEA
- Mapk3 (mitogen-activated protein kinase 3): involved in, TAS PMID:19565474; IEA
- Nbr1 (NBR1, autophagy cargo receptor): involved in, IMP PMID:20616007

Shown not to apply (1):
- Grem1 (gremlin 1, DAN family BMP antagonist): involved in, IDA PMID:12135612

Further genes annotated to more specific terms (31):
Mid1, Ppia, Tlr4, Scimp, Il1b, Qars1, Nod2, Hmgcr, Nod1, Mapk8ip2, Stk25, Taok2, Pbk, Arl6ip5, Eif2ak2, Taok1, Card9, Foxo1, Ripk2, Igfbp6, Taok3, Sema4c, Inava, Pdcd10, Il1a,
Foxm1, Tgfb2, Klhdc10, Clec7a, Crhr2, Dusp10
